# normal mitotic cell cycle regulation during cellular response to UV during mitotic G1 phase

Organism: Schizosaccharomyces pombe
Source: PomBase single-locus phenotype annotations

A cellular response phenotype observed in the vegetative growth phase of the life cycle in which the regulation of the mitotic cell cycle in response to ultraviolet light (UV) exposure during mitotic G1 phase is normal (i.e. indistinguishable from wild type). Normally, cell cycle progression is slowed or arrested transiently following exposure to UV.

Genes whose perturbation gives this phenotype (3):
- cds1 (replication checkpoint kinase cds1): cds1delta (deletion, Flow cytometry data) PMID:15498101
- crb2 (DNA repair protein): crb2delta (deletion, Flow cytometry data) PMID:15498101
- res2 (MBF transcription factor complex subunit Res2): res2delta (deletion, Flow cytometry data) PMID:15498101

Identifier: FYPO:0005180
Synonyms: normal cell cycle regulation during cellular response to UV during mitotic G1 phase; normal mitotic cell cycle delay following UV exposure during mitotic G1 phase; normal mitotic cell cycle regulation during cellular response to ultraviolet light during mitotic G1 phase; normal mitotic cell cycle regulation during cellular response to UV during mitotic G1 phase during vegetative growth; normal mitotic cell cycle regulation in response to UV during mitotic G1phase
Parent terms: is a normal mitotic cell cycle regulation during cellular response to UV
